Organism: Macaca mulatta
Source: Gene Ontology annotations
Aspect: biological process
Evidence codes: IBA biological aspect of ancestor; IEA electronic annotation; ISS sequence or structural similarity

Genes annotated directly (6):
- CSRP3 (cysteine and glycine rich protein 3): involved in, IEA; IBA
- MYOZ1 (myozenin 1): involved in, IBA; IEA
- MYOZ2 (myozenin 2): involved in, IEA; IBA
- MYOM2 (myomesin 2): involved in, IEA; IBA
- ACTN1 (actinin alpha 1): involved in, ISS (occurs in skeletal muscle myoblast)
- TTN (titin): involved in, IBA; IEA

Genes annotated directly: involved in, IEA (10):
- ACTN2 (actinin alpha 2)
- CASQ1 (calsequestrin 1)
- CASQ2 (calsequestrin 2)
- FLII (FLII actin remodeling protein)
- FLNC (filamin C)
- KRT19 (keratin 19)
- LMOD2 (leiomodin 2)
- MYPN (myopalladin)
- PLEC (plectin)
- SIX4 (SIX homeobox 4)

Genes annotated directly: involved in, IBA (19):
- A0A5F8AMX2
- CSRP2 (cysteine and glycine rich protein 2)
- F7GPG9
- FHOD3 (formin homology 2 domain containing 3)
- IGSF22 (immunoglobulin superfamily member 22)
- MYBPC1 (myosin binding protein C1)
- MYBPC2 (myosin binding protein C2)
- MYBPC3 (myosin binding protein C3)
- MYBPH (myosin binding protein H)
- MYOM1 (myomesin 1)
- MYOM3 (myomesin 3)
- MYOZ3 (myozenin 3)
- NDST1 (N-deacetylase and N-sulfotransferase 1)
- SYNPO2 (synaptopodin 2)
- SYNPO2L (synaptopodin 2 like)
- TNNT1 (troponin T1, slow skeletal type)
- TNNT2 (troponin T2, cardiac type)
- TNNT3 (troponin T3, fast skeletal type)
- WDR1 (WD repeat domain 1)

GO term: sarcomere organization
The myofibril assembly process that results in the organization of muscle actomyosin into sarcomeres. The sarcomere is the repeating unit of a myofibril in a muscle cell, composed of an array of overlapping thick and thin filaments between two adjacent Z discs.
Identifier: GO:0045214
Synonyms: sarcomere alignment; sarcomere organisation
Parent terms: is a actomyosin structure organization; part of myofibril assembly
